# sec14l2

Organism: Homo sapiens
Source: Harmonizome dataset GeneRIF Biological Term Annotations
Set type: biological term
Association: gene-biological term associations from literature-supported statements describing functions of genes
Measurement: association by literature curation

SEC14-like 2 (S. cerevisiae). This gene encodes a cytosolic protein which belongs to a family of lipid-binding proteins including Sec14p, alpha-tocopherol transfer protein, and cellular retinol-binding protein. The encoded protein stimulates squalene monooxygenase which is a downstream enzyme in the cholesterol biosynthetic pathway. Alternatively spliced transcript variants encoding different isoforms have been identified for this gene. [provided by RefSeq, Oct 2008] (NCBI Entrez Gene Database, 23541)

Genes (2):
- TTPA (alpha tocopherol transfer protein)
- SEC14L2 (SEC14 like lipid binding 2)
